SLC9A9 (Homo sapiens): relations recorded in curated interaction databases

SLC9A9 interacts with OPRM1 (IntAct/BioGRID) [PMID 28298427]; TP53 (IntAct/BioGRID) [PMID 27229929]; ZDHHC17 (IntAct/BioGRID) [PMID 24705354].